Set: regulation of vascular endothelial growth factor receptor signaling pathway
Species: Homo sapiens
Database: Harmonizome dataset GO Biological Process Annotations
Description: Any process that modulates the frequency, rate or extent of vascular endothelial growth factor receptor signaling pathway activity. (Gene Ontology, GO_0030947)
Link: http://amigo.geneontology.org/amigo/term/GO:0030947
Set type: biological process
Association: gene-biological process associations from curated gene annotations
Measurement: association by literature curation

Genes (26):
MMRN2, CNMD, FLT1, TMEM204, HIF1A, HHEX, VTN, ARNT, VEGFA, MT3, DAB2IP, FZD4, FGF10, PTPN1, ITGB3, MYOF, PDCD6, PRKCB, PRKD2, FGF18, ITGA5, VEGFC, FGF9, GRB10, NEDD4,
IL1B
